microRNA set: GO0006978 dna damage response signal transduction by p53 class mediator resulting in transcription of p21 class mediator
Species: Rattus norvegicus
Database: miEAA, miRWalk GO mature

microRNAs (5):
- rno-miR-30a-5p
- rno-miR-30b-5p
- rno-miR-30c-5p
- rno-miR-30d-5p
- rno-miR-30e-5p
